Batomys granti: curated Gene Ontology annotations
Source: UniProt-GOA
Evidence codes: ISS sequence or structural similarity

cytochrome-c oxidase activity (molecular function, GO:0004129)
- MT-CO2 (Cytochrome c oxidase subunit 2): enables, ISS; contributes to, ISS

mitochondrial inner membrane (cellular component, GO:0005743)
- MT-CO2: located in, ISS

respiratory chain complex IV (cellular component, GO:0045277)
- MT-CO2: part of, ISS
